# progeroid syndrome

Organism: Drosophila melanogaster
Source: Alliance of Genome Resources disease annotations

A syndrome that is characterized by the premature onset of age-related pathologies.

Associated genes (1):
- kuk (kugelkern): implicated, CEA (P{UASp-kuk.GFP}unspecified) PMID:37987370

Further genes annotated to more specific terms (24):
baf, Blm, CG34367, CG5662, CG7573, CG8004, Dna2, Ercc1, Exd2, Lam, LamC, mei-9, mh, Pif1, PolD1, PolG1, Polr3A, Pvr, SCaMC, Sirt6, ste24a, ste24b, ste24c, WRNexo

Identifier: DOID:0081332
Synonyms: progeroid disease; progeroid syndromes
Parent terms: is a syndrome
Child terms with annotated genes: XFE progeroid syndrome (2); Wiedemann-Rautenstrauch syndrome (1); Nestor-Guillermo progeria syndrome (1); progeria (17); Werner syndrome (7)
